# CUUAUCA

Organism: Gallus gallus
Source: miEAA, miRBase Seed family mature

microRNAs (3):
- gga-miR-1643-5p
- gga-miR-184-5p
- gga-miR-184b-5p
